Organism: Homo sapiens
Source: Harmonizome dataset TISSUES Text-mining Tissue Protein Expression Evidence Scores
Set type: tissue
Association: protein-tissue associations from automated text-mining of biomedical literature
Measurement: association by text-mining

Genes (24):
ADRA1A, TRPC7, LTBP1, TAC1, POU4F2, WDR20, HRH3, TACR3, NPY, ADRA1B, OPN4, COMT, ADRA1D, SLC1A3, HRH1, HRH2, MLANA, EDNRA, GLUL, PPY, MB, GAL, GHRL, B3GAT1

Gene list: iris dilator muscle
A name given fibers extending radially from the sphincter pupillae to the ciliary margin; innervation, sympathetic; action, dilates iris. (BRENDA Tissue and Enzyme Source Ontology, BTO_0001371)
